embryonic heart tube morphogenesis (GO:0003143)
Mus musculus, miEAA, GO Annotations indirect mature

microRNAs (25):
- mmu-miR-882
- mmu-miR-5135
- mmu-miR-1a-3p
- mmu-miR-23b-3p
- mmu-miR-709
- mmu-miR-9-5p
- mmu-miR-1195
- mmu-miR-3089-5p
- mmu-miR-7b-5p
- mmu-miR-1943-5p
- mmu-miR-1199-5p
- mmu-miR-329-3p
- mmu-miR-17-5p
- mmu-miR-146a-5p
- mmu-miR-466i-3p
- mmu-miR-466f-3p
- mmu-miR-375-3p
- mmu-miR-362-3p
- mmu-miR-185-5p
- mmu-miR-3473a
- mmu-miR-298-5p
- mmu-miR-883b-5p
- mmu-miR-425-5p
- mmu-miR-301b-3p
- mmu-miR-335-3p
